GO term: TOR signaling
Species: Bos taurus
Database: Gene Ontology annotations
Description: The series of molecular signals mediated by TOR (Target of rapamycin) proteins, members of the phosphoinositide (PI) 3-kinase related kinase (PIKK) family that act as serine/threonine kinases in response to nutrient availability or growth factors.
Identifier: GO:0031929
Synonyms: target of rapamycin signaling pathway; target of rapamycin signalling pathway; TOR signal transduction; TOR signaling pathway; TOR signalling pathway
Parent terms: is a intracellular signal transduction
Child terms with annotated genes: TORC1 signaling (8); TORC2 signaling (6)
Aspect: biological process
Evidence codes: IBA biological aspect of ancestor; IEA electronic annotation; ISS sequence or structural similarity

Genes annotated directly (6):
- GATA3 (GATA binding protein 3): involved in, ISS
- RPS6KB1 (ribosomal protein S6 kinase B1): involved in, IEA; ISS
- MLST8 (MTOR associated protein, LST8 homolog): involved in, IEA; IBA
- TIPRL (TOR signaling pathway regulator): involved in, IBA
- MEAK7 (MTOR associated protein, eak-7 homolog): involved in, IBA
- EIF4EBP1 (eukaryotic translation initiation factor 4E binding protein 1): involved in, ISS

Genes annotated directly: involved in, IEA (7):
RHEBL1, RICTOR, MTOR, RPTOR, CCDC88A, LARP1, RPS6KB2

Further genes annotated to more specific terms (5):
PRR5L MAPKAP1 RPS6KA6 CARD11 SYAP1
